# low-density lipoprotein particle receptor activity

Organism: Caenorhabditis elegans
Source: Gene Ontology annotations
Aspect: molecular function
Evidence codes: IBA biological aspect of ancestor; IDA direct assay

Combining with a low-density lipoprotein particle and delivering the low-density lipoprotein particle into the cell via endocytosis.

Genes annotated directly (2):
- R11G1.1 (EGF-like domain-containing protein): enables, IBA
- rme-2 (EGF-like domain-containing protein): enables, IDA PMID:10588660

Identifier: GO:0005041
Synonyms: LDL receptor; LDLR activity
Parent terms: is a lipoprotein particle receptor activity
